# DAPK3 (death associated protein kinase 3)

Organism: Homo sapiens
Source: KEA3, BioGRID 2021 library
Content: binding partners from BioGRID

Interacting proteins (55):
- PCM1 (pericentriolar material 1)
- CEP128 (centrosomal protein 128)
- PAWR (pro-apoptotic WT1 regulator)
- NT5M (5',3'-nucleotidase, mitochondrial)
- IQGAP1 (IQ motif containing GTPase activating protein 1)
- NINL (ninein like)
- CNTRL (centriolin)
- LIMA1 (LIM domain and actin binding 1)
- CDKN1A (cyclin dependent kinase inhibitor 1A)
- AK3 (adenylate kinase 3)
- MDM2 (MDM2 proto-oncogene)
- GPS2 (G protein pathway suppressor 2)
- DAXX (death domain associated protein)
- PRKCZ (protein kinase C zeta)
- CIT (citron rho-interacting serine/threonine kinase)
- NUPR1 (nuclear protein 1, transcriptional regulator)
- KIF14 (kinesin family member 14)
- AR (androgen receptor)
- CEP170 (centrosomal protein 170)
- TSG101 (tumor susceptibility 101)
- HSP90AA1 (heat shock protein 90 alpha family class A member 1)
- KIF2B (kinesin family member 2B)
- CDC14A (cell division cycle 14A)
- RMDN3 (regulator of microtubule dynamics 3)
- RAD21 (RAD21 cohesin complex component)
- FLNA (filamin A)
- TP53 (tumor protein p53)
- NEDD4L (NEDD4 like E3 ubiquitin protein ligase)
- AATF (apoptosis antagonizing transcription factor)
- SYNPO (synaptopodin)
- GRB14 (growth factor receptor bound protein 14)
- MYO18A (myosin XVIIIA)
- PLEKHA4 (pleckstrin homology domain containing A4)
- UBE2D3 (ubiquitin conjugating enzyme E2 D3)
- CSTF3 (cleavage stimulation factor subunit 3)
- PTP4A3 (protein tyrosine phosphatase 4A3)
- ENPP3 (ectonucleotide pyrophosphatase/phosphodiesterase 3)
- MYH9 (myosin heavy chain 9)
- MYO5C (myosin VC)
- ACTC1 (actin alpha cardiac muscle 1)
- APEX1 (apurinic/apyrimidinic endodeoxyribonuclease 1)
- TCP10L (t-complex 10 like)
- MYO19 (myosin XIX)
- TNFRSF8 (TNF receptor superfamily member 8)
- ULK1 (unc-51 like autophagy activating kinase 1)
- CHEK2 (checkpoint kinase 2)
- ESR2 (estrogen receptor 2)
- RPL34 (ribosomal protein L34)
- PPP1CB (protein phosphatase 1 catalytic subunit beta)
- CEP104 (centrosomal protein 104)
- KLHDC3 (kelch domain containing 3)
- CDK2 (cyclin dependent kinase 2)
- CAPZA2 (capping actin protein of muscle Z-line subunit alpha 2)
- DAPK3 (death associated protein kinase 3)
- MEAF6 (MYST/Esa1 associated factor 6)
